MP:0000313 abnormal cell death
Mus musculus, Enrichr library MGI Mammalian Phenotype 2017

Set type: genes associated with a phenotype

Genes (41):
Hsf1, Rela, E2f1, Notch1, Cdc20, Ip6k2, Nupr1, Sirt1, Casp8, Brd2, Tfap2a, Tcf3, Lmo2, Foxa2, Il1r1, Cbx7, Alx3, Dsg2, Atp2b2, Brca1, Glrx3, Smc1a, Mapk8ip1, Ubc, Vsx2,
Lims1, Ptpn11, Clns1a, Lpp, Trp53, Rasa1, P2rx7, Lrp8, Pak2, E2f2, Apex1, Bbc3, THUMPD3-AS1, Senp1, Mapk10, Slc7a11
